Compound: Nilotinib
Species: Homo sapiens
Database: DSigDB
Evidence: approved drug, PubChem bioassay activity

Targets (66):
- EPHB3 (EPH receptor B3): Kd 1.0 uM
- EPHA1 (EPH receptor A1): Kd 0.59 uM
- MAPK10 (mitogen-activated protein kinase 10): Kd 2.0 uM
- CSK (C-terminal Src kinase): Kd 2.4 uM
- BRAF (B-Raf proto-oncogene, serine/threonine kinase): Kd 0.57 uM; Kd 1.7 uM
- FYN (FYN proto-oncogene, Src family tyrosine kinase): Kd 1.6 uM
- MAP4K1 (mitogen-activated protein kinase kinase kinase kinase 1): Kd 0.89 uM
- CA7 (carbonic anhydrase 7)
- FGR (FGR proto-oncogene, Src family tyrosine kinase): Kd 0.32 uM
- EPHB4 (EPH receptor B4): Kd 0.73 uM
- MAP3K20 (mitogen-activated protein kinase kinase kinase 20): Kd 0.011 uM
- CDC42BPB (CDC42 binding protein kinase beta): Kd 0.91 uM
- EPHA3 (EPH receptor A3): Kd 0.11 uM
- NTRK2 (neurotrophic receptor tyrosine kinase 2): Kd 0.49 uM
- SRC (SRC proto-oncogene, non-receptor tyrosine kinase): Kd 1.9 uM
- PDGFRA (platelet derived growth factor receptor alpha): IC50 0.00254 uM; IC50 0.071 uM; Kd 0.074 uM; Kd 0.18 uM
- MAP2K5 (mitogen-activated protein kinase kinase 5): Kd 0.19 uM
- CA12 (carbonic anhydrase 12)
- LYN (LYN proto-oncogene, Src family tyrosine kinase): Kd 0.1 uM; IC50 1.281 uM
- CSF1R (colony stimulating factor 1 receptor): Kd 0.045 uM
- CA4 (carbonic anhydrase 4)
- ABL1 (ABL proto-oncogene 1, non-receptor tyrosine kinase): IC50 0.00033 uM; IC50 0.00254 uM; Kd 0.0036 uM; Kd 0.0049 uM
- FLT3 (fms related receptor tyrosine kinase 3): IC50 9.548 uM; Kd 40.0 uM
- TIE1 (tyrosine kinase with immunoglobulin like and EGF like domains 1): Kd 1.0 uM
- MAPK8 (mitogen-activated protein kinase 8): Kd 0.45 uM
- STK10 (serine/threonine kinase 10): Kd 6.8 uM
- EPHA5 (EPH receptor A5): Kd 1.9 uM
- RET (ret proto-oncogene): Kd 0.87 uM; Kd 1.1 uM
- TEK (TEK receptor tyrosine kinase): Kd 1.0 uM
- FRK (fyn related Src family tyrosine kinase): Kd 0.086 uM
- PIP4K2C (phosphatidylinositol-5-phosphate 4-kinase type 2 gamma): Kd 8.8 uM
- CA5A (carbonic anhydrase 5A)
- RAF1 (Raf-1 proto-oncogene, serine/threonine kinase): Kd 3.9 uM
- KIT (KIT proto-oncogene, receptor tyrosine kinase): IC50 0.0147 uM; Kd 0.017 uM; Kd 0.022 uM; Kd 0.029 uM
- CA14 (carbonic anhydrase 14)
- ABL2 (ABL proto-oncogene 2, non-receptor tyrosine kinase): Kd 0.026 uM
- EPHB1 (EPH receptor B1): Kd 1.3 uM
- BLK (BLK proto-oncogene, Src family tyrosine kinase): Kd 0.5 uM
- TNNI3K (TNNI3 interacting kinase): Kd 0.36 uM
- YES1 (YES proto-oncogene 1, Src family tyrosine kinase): Kd 1.1 uM
- TAOK3 (TAO kinase 3): Kd 1.7 uM
- PDGFRB (platelet derived growth factor receptor beta): Kd 0.016 uM; IC50 0.06011 uM; IC50 0.071 uM; Kd 0.073 uM
- CA1 (carbonic anhydrase 1)
- HCK (HCK proto-oncogene, Src family tyrosine kinase): Kd 0.39 uM
- EPHA2 (EPH receptor A2): Kd 0.23 uM
- LCK (LCK proto-oncogene, Src family tyrosine kinase): Kd 0.047 uM; IC50 0.1082 uM
- MAPK9 (mitogen-activated protein kinase 9): Kd 5.8 uM
- EPHA6 (EPH receptor A6): Kd 0.64 uM
- CLK1 (CDC like kinase 1): Kd 2.1 uM
- CA6 (carbonic anhydrase 6)
- EPHA8 (EPH receptor A8): Kd 0.037 uM
- BCR (BCR activator of RhoGEF and GTPase): IC50 0.00033 uM; IC50 0.042 uM
- CA5B (carbonic anhydrase 5B)
- EPHA4 (EPH receptor A4): Kd 0.33 uM
- NTRK3 (neurotrophic receptor tyrosine kinase 3): Kd 0.6 uM
- MAPK14 (mitogen-activated protein kinase 14): Kd 0.46 uM
- EPHB6 (EPH receptor B6): Kd 0.5 uM
- TAOK1 (TAO kinase 1): Kd 4.7 uM
- DDR2 (discoidin domain receptor tyrosine kinase 2): IC50 0.00254 uM; Kd 0.0062 uM; Kd 0.033 uM; IC50 0.105 uM
- MAPK11 (mitogen-activated protein kinase 11): Kd 0.036 uM
- DDR1 (discoidin domain receptor tyrosine kinase 1): Kd 0.0011 uM; IC50 0.0326 uM
- CA3 (carbonic anhydrase 3)
- CLK4 (CDC like kinase 4): Kd 7.1 uM
- CA2 (carbonic anhydrase 2)
- CA9 (carbonic anhydrase 9)
- EPHB2 (EPH receptor B2): Kd 0.64 uM
